Autoimmune Lymphoproliferative Disorder
Homo sapiens, Enrichr library GeDiPNet 2023

Set type: genes associated with a disease
Resource: http://gedipnet.bicnirrh.res.in/

Genes (12):
CASP10, CASP8, COL1A1, COL5A1, COL5A2, CTLA4, FAS, FASLG, NRAS, PRKCD, RASGRP1, TNFAIP3
